# ethanolamine ammonia-lyase activity

Organism: Escherichia coli K-12
Source: Gene Ontology annotations
Aspect: molecular function
Evidence codes: EXP inferred from experiment; IDA direct assay; IEA electronic annotation

Catalysis of the reaction: ethanolamine = acetaldehyde + NH4+.

Genes annotated directly (2):
- eutB (ethanolamine ammonia-lyase subunit alpha): enables, EXP PMID:15466038; EXP PMID:19762342; IEA
- eutC (ethanolamine ammonia-lyase subunit beta): enables, EXP PMID:15466038; EXP PMID:19762342; IEA

Complexes and other annotated entities (1):
- Ethanolamine ammonia-lyase complex: enables, IDA PMID:29797764

Identifier: GO:0008851
Parent terms: is a ammonia-lyase activity
